Organism: Homo sapiens
Source: Harmonizome dataset GO Biological Process Annotations 2015
Set type: biological process

Genes (11):
DUOX2, DUOX1, CPQ, MED1, IYD, DIO1, SLC5A5, DIO3, FOXE1, TPO, DIO2

Set: thyroid hormone generation
The formation of either of the compounds secreted by the thyroid gland, mainly thyroxine and triiodothyronine. This is achieved by the iodination and joining of tyrosine molecules to form the precursor thyroglobin, proteolysis of this precursor gives rise to the thyroid hormones. (Gene Ontology, GO_0006590)
Link: http://amigo.geneontology.org/amigo/term/GO:0006590
